# GNB5-related intellectual disability-cardiac arrhythmia syndrome

Organism: Homo sapiens
Source: Orphanet rare diseases and associated genes

A rare genetic disease characterized by intellectual disability, developmental delay, language deficits, and cardiac arrhythmia (most commonly sick sinus syndrome). Additional reported features include epilepsy, hypotonia, retinal abnormalities, nystagmus, attention deficit hyperactivity disorder, autism, and gastroesophageal reflux. The severity of the phenotype is highly variable.

Associated genes (1):
- GNB5 (G protein subunit beta 5): disease-causing germline mutation(s), PMID:27523599 PMID:30631341

Identifier: ORPHA:542306
Parent terms: is a Genetic cardiac rhythm disease; is a Rare syndromic intellectual disability without multiple congenital anomalies/dysmorphic syndrome
